Organism: Homo sapiens
Source: Enrichr library Rare Diseases GeneRIF ARCHS4 Predictions
Set type: genes associated with a disease
Resource: https://www.ncbi.nlm.nih.gov/gene/about-generif

Genes (200):
PTPN1 PPIA PTBP1 AK2 PCNA RPL14 RPL10A NUSAP1 MCM2 FBXO5 CDT1 SMC4 RUMY4 DTL RPS3 CCT3 GINS2 BTF3 CLSPN TAP1 DHFR RPS10 UNC13D TK1 RAN
HEATR1 CD40 HAUS4 RANBP1 PA2G4 RUNX3 MTHFD1 GMNN RPL12 TNIP1 HASPIN NEMP1 ETF1 CDCA5 RFWD3 SNRPB HDAC1 LMNB1 RPL29 LIG1 NUP188 DHX37 CDC25A ARHGAP11A PI4K2B
PPAN ORC1 RELB PPIF CENPU ATAD2 EXO1 MAD2L1 HNRNPF CCNA2 E2F1 DNAJC9 RFC2 NSUN2 RPS17 FANCI MCM10 BUB1B NUP205 TPX2 MKI67 PLK4 CAD NCAPH MCM4
CDC6 SNRPA SKA3 CDCA2 TRIM25 MYO1G GATAD2A PRC1 EEF1A1 ADORA2A CCT5 POLA2 CKS1B EIF3B GART KPNB1 ZWINT EIF3D STK26 TMPO MTA2 NCAPD2 FEN1 RAD54L KIF11
VRK1 STAT5A RPLP0 BUB1 DDX21 NFKB1 DDX39A POLE BLM RUMY1 ELF4 MCM5 KIF22 RFC3 SPAG5 MTHFD2 TOPBP1 SSRP1 RCC2 NCAPG CD274 LCP1 GRK6 NOP14 RSL1D1
NFKB2 NUP62 SHCBP1 SRSF2 CCNF DDX54 SYNCRIP TYMS KIF23 CENPN RAD51AP1 TICRR HMGB2 NUP153 RRM1 TCOF1 FBL ALYREF RPS18 CHAF1A CSK NUP210 TAF4B AURKB RHOG
ESPL1 PKMYT1 MELK KIFC1 ZC3H12A SF3A3 RRP1B SLC43A3 IMPDH2 NOP2 C1QBP RRM2 KIF2C MCM3 PHF19 TTF2 WDR76 CDC45 INCENP RPS6 ANP32B MYBL2 RPS7 CDCA7 HNRNPAB
POLA1 NCAPD3 PIM3 NFKBIE MASTL TNFAIP8 MCM7 NME2 RFC5 POLD1 DEK PAICS TCF19 SRRT TACC3 RCC1 NCAPG2 EZH2 RFC4 MRPL37 PCLAF WDR4 RPL7A TRAF1 DKC1

Set: Aplastic anemia
